TCF24 (transcription factor 24)
Homo sapiens, ChEA3 tissue library, lung

Content: genes co-expressed with the factor in samples of this tissue

Co-expressed genes (300):
SMR3B, PAPPA2, OTOR, NPTX2, EDN3, TBC1D3H, KLHL14, ZNF280A, RPTN, S100A1, AKR7A2P1, CITED1, MGAT2P2, TRPC7, MIA, GAL3ST3, RP11-332L8.1, SALL3, LL0XNC01-221F2.2, MTND2P11, RP3-347M6.2, OR10A2, LANCL2, ST13P14, CTC-235G5.2,
SCGB1D1, FAF2P1, RP3-492P14.2, MMP26, PRSS58, RP4-614C10.3, OR4A46P, OR52E6, ANKRD26P2, CH507-236L23.4, OR4C9P, USP17L18, CRYAA, MTND4P34, CSHL1, RP11-775A1.2, FAM90A6P, SPMIP7, RP4-555N2.4, RP11-335L23.2, RP11-603B13.1, ZNF285CP, BSNDP4, RP11-983G14.2, KRTAP4-6,
VN1R70P, AP001425.14, AC007115.3, RP13-977E11.1, OR4V1P, RP11-61D1.3, AC079776.6, CTD-2564P9.3, OR5L2, ACTRT1, SAPCD2P4, RP11-983G14.5, CCNB2P1, OR11H6, EEF1DP8, AC063976.1, RAB42P1, EXTL2P1, C7orf33, AC073135.2, AC012075.1, IGHEP1, RP11-127H13.1, RP11-589F4.2, AC006022.4,
TBK1, RP11-659P15.2, SPPL2C, OR6B2, RP11-60C6.3, SETP15, MTCYBP29, OR4C14P, AC062016.3, OR2M5, ZNF648, RP11-296C13.1, TACC1P1, PVALEF, OR9A1P, RP11-810K23.10, AMMECR1, OR4A18P, RP11-449H3.1, TUBA3GP, CER1, RP11-59E19.3, RP11-278L15.3, RP11-158N24.1, ASNSP6,
FGF3, PIP4K2C, DUX4L20, DUX4L22, DUX4L23, DUX4L24, OR4A43P, RP11-382F24.1, OR11H4, CICP18, KRTAP12-2, MTND5P23, TMCO5A, CTAGE14P, ANHX, UBTFL5, RP11-545A16.3, SPANXN2, OR9L1P, CCDC166, SLITRK2, RP11-149F8.3, DEPDC1, TRIM43CP, CLDN17,
DDX11, FAM47C, ICE2P2, MRGPRX4, UGT2B26P, RP11-314A15.2, RP1-272E8.2, SEC61G, SEPHS1P6, RAC1P8, RP11-529P9.1, PPP1R26P4, SSU72L2, RP11-521C20.1, CTC-344H19.6, RP11-68L18.2, OR2M4, VOPP1, RALYL, RP11-820K3.4, ATP6V1C1, PTCD2P2, OR1G1, RP11-641C17.4, VN1R96P,
CTC-209L16.1, POM121L8P, DAZ4, DAZ1, GREB1L, TNP2, TGM7, RP5-996D20.3, AC111200.7, RP11-651J20.1, OR11K2P, RP11-368M16.10, RP11-123G9.1, TEX15, RPSAP32, RP11-638L3.2, AC018634.9, RP11-216M21.4, RESP18, OR7E121P, COPS5, CDK4, CYP11B2, CENPUP1, RP11-646J21.7,
SINHCAF, GPRASP3P1, RP11-399D15.1, MSMP, AC092646.1, GSTA7P, IPO8, UGT2B25P, OSBPL9P4, FNDC3CP, IFNWP18, FIGN, PHB1P17, GHC-602D8.2, MTND5P18, SPATA31D2P, RP11-321E2.8, RP11-1360M22.2, LRIT1, RP11-614F17.1, EFTUD2, TMEM196, CNN2P8, DAZ2, FAM47B,
AC004837.3, RIT2, CXADRP1, EGFR, CEACAM18, OR1X5P, RP11-500M10.1, OR52M2P, RP11-386I14.2, HNRNPCP9, TRIM60P19, CTD-2350C19.5, DRD5P2, RP11-810K23.6, RAET1M, HM190170.1, NMNAT1P2, AC087762.1, NKX6-3, OR5M8, SNX18P14, RP11-5P18.10, OR4G1P, HOXA10, ANKRD26P3,
IGHV3-57, RP11-119H12.3, CDK2AP2P3, SLC38A8, PMPCAP1, RP11-56P9.11, LHX2, MYCLP2, CTD-2336H13.1, SIGLEC28P, NRK, GCSHP1, FOXD4L4, CHD7, TBC1D30, OR51B2, RP3-468B3.4, BRD7P5, RP11-366N18.2, AC003682.17, RPE65, FAM90A27P, RP11-107P7.2, RP11-282M16.1, FAM166AP1,
PCDHA11, CKAP2P1, GABRG1, MTCYBP15, NENFP3, TUBBP11, CTD-2343P13.1, PRM1, RP13-359K18.1, MCIDAS, REXO1L5P, AF003529.2, OR52H1, SOX30, TPX2, OR8A3P, DNMT1, RP11-216F5.1, BTN1A1, RP11-520B13.8, CDC20, RP11-307E17.9, KIF2C, RP11-463J7.1, AZIN1,
ONECUT1, OR4A50P, BUB1, RP11-402P6.15, PGAM3P, SPEM2, OR5B17, NONO, RP11-769N21.2, SNRPCP19, SP7, OR2Y1, PAX8, RP11-554D14.1, NCAPD2, SOD2P1, RP11-172C16.5, OR5AQ1P, AC018641.7, RP11-323K10.1, IGLV1-41, STIP1P3, CLDN25, PDYN, RP11-377H23.1
